GOBP_PROTEIN_RNA_COMPLEX_ORGANIZATION
Homo sapiens, MSigDB 2026.2.Hs, GO biological process

protein-RNA complex organization

Exact source: GO:0071826

Members (242):
AAR2, ABT1, ADAR, AGO1, AGO2, AGO3, AGO4, ATM, ATR, BOP1, BRIX1, BUD13, CD2BP2, CELF1, CELF2, CELF3, CELF4, CELF5, CELF6, CENATAC, CLNS1A, CLP1, COIL, CRNKL1, DDX1,
DDX20, DDX23, DDX28, DDX39B, DDX42, DDX46, DENR, DHX29, DHX30, DHX9, DICER1, DNAJC17, DYRK3, EFTUD2, EIF2D, EIF2S2, EIF2S3, EIF2S3B, EIF3A, EIF3B, EIF3C, EIF3CL, EIF3D, EIF3E, EIF3F,
EIF3G, EIF3H, EIF3I, EIF3J, EIF3K, EIF3L, EIF3M, EIF5, EIF6, EPRS1, ERAL1, FAF2, FASTKD2, FAU, GAPDH, GCFC2, GEMIN2, GEMIN4, GEMIN5, GEMIN6, GEMIN7, GEMIN8, GTPBP10, GTPBP6, GTPBP8,
HSP90AA1, HSP90AA2P, HSP90AB1, HSP90AB3P, HSP90AB4P, HTATSF1, ISY1, KHDC4, KIF5B, KLC1, LSM2, LSM3, LSM4, LSM5, LSM6, LSM7, LSM8, LUC7L, LUC7L2, LUC7L3, MALSU1, MCAT, MCTS1, MDN1, METTL15,
METTL17, MIURF, MRM2, MRM3, MRTO4, MTERF4, MTG1, MTG2, MTIF2, NAF1, NCBP1, NDUFAB1, NOA1, NOL3, NOP2, NOP53, NOPCHAP1, NSUN2, NSUN4, NUFIP1, NVL, PDCD7, PHF5A, PIH1D1, PIH1D2,
PRKDC, PRKRA, PRMT5, PRMT7, PRP4K, PRPF18, PRPF19, PRPF3, PRPF31, PRPF39, PRPF4, PRPF6, PRPF8, PSIP1, PTGES3, PUF60, PWP2, RBFA, RBM42, RBM5, RBMX2, RCC1L, RPF2, RPL10L, RPL11,
RPL13A, RPL5, RPS14, RPS19, RPS28, RPSA, RPSA2, RRP7A, RRP7BP, RRS1, RSRP1, RUVBL1, RUVBL2, SART1, SART3, SCAF11, SCNM1, SETX, SF1, SF3A1, SF3A2, SF3A3, SF3B1, SF3B2, SF3B3,
SF3B4, SF3B5, SF3B6, SFSWAP, SHQ1, SLU7, SMN1, SMN2, SNIP1, SNRNP200, SNRNP25, SNRNP27, SNRNP35, SNRNP40, SNRNP48, SNRNP70, SNRPA, SNRPA1, SNRPB, SNRPB2, SNRPC, SNRPD1, SNRPD2, SNRPD3, SNRPE,
SNRPF, SNRPG, SNU13, SRPK1, SRPK2, SRPK3, SRSF1, SRSF10, SRSF12, SRSF5, SRSF6, SRSF9, STRAP, SYNCRIP, TAF12-DT, TAF9, TARBP2, TFB1M, TFIP11, TGS1, TRIM21, TSN, TSNAX, TSSC4, TUFM,
TXNL4A, TXNL4B, U2AF2, USP39, USP4, VCP, WDR77, WEE2-AS1, XAB2, XRCC5, YJU2, YTHDC1, ZFAND1, ZMAT5, ZNHIT3, ZNHIT6, ZRSR2
